# spastic ataxia 1

Organism: Rattus norvegicus
Source: Alliance of Genome Resources disease annotations
Evidence codes: IEA electronic annotation

A spastic ataxia characterized by early-onset cerebellar ataxia, spasticity, pyramidal syndrome and peripheral neuropathy, has material basis in autosomal dominant inheritance of heterozygous mutation in the VAMP1 gene on chromosome 12p13.

Associated genes (1):
- Vamp1 (vesicle-associated membrane protein 1): implicated via orthology, IEA based on VAMP1 (Hsa)

Identifier: DOID:0050772
Synonyms: spastic ataxia 1, autosomal dominant; SPAX1
Parent terms: is a autosomal dominant disease; is a spastic ataxia; is a hereditary spastic paraplegia
